Organism: Homo sapiens
Source: Gene Ontology annotations
Aspect: biological process
Evidence codes: IBA biological aspect of ancestor; IDA direct assay; IEA electronic annotation; ISS sequence or structural similarity; TAS traceable author statement

Genes annotated directly (6):
- FMO3 (flavin containing dimethylaniline monoxygenase 3): involved in, IDA PMID:32156684; IBA
- CDO1 (cysteine dioxygenase type 1): involved in, TAS PMID:12871209; IDA PMID:40963025; IEA
- ADO (2-aminoethanethiol dioxygenase): involved in, IEA
- FMO6P (flavin containing dimethylaniline monoxygenase 6, pseudogene): involved in, IBA
- CSAD (cysteine sulfinic acid decarboxylase): involved in, ISS; IBA; IEA
- FMO1 (flavin containing dimethylaniline monoxygenase 1): involved in, IDA PMID:32156684; IBA; IEA

GO term: taurine biosynthetic process
The chemical reactions and pathways resulting in the formation of taurine (2-aminoethanesulfonic acid), a sulphur-containing amino acid derivative important in the metabolism of fats.
Identifier: GO:0042412
Synonyms: taurine anabolism; taurine biosynthesis; taurine formation; taurine synthesis
Parent terms: is a taurine metabolic process; is a alkanesulfonate biosynthetic process
